# Dystonia 11

Organism: Homo sapiens
Source: Enrichr library Rare Diseases GeneRIF Gene Lists
Set type: genes associated with a disease
Resource: https://www.ncbi.nlm.nih.gov/gene/about-generif

Genes (10):
ANO3 TH SGCE RELN TBP KCTD17 CACNA1B SGCZ PLA2G6 ADCY5
